nucleocytoplasmic carrier activity
Nakaseomyces glabratus CBS 138, Gene Ontology annotations

Binding to and carrying a cargo between the nucleus and the cytoplasm by moving along with the cargo. The cargo can be either a RNA or a protein.

Identifier: GO:0140142
Synonyms: nucleocytoplasmic importin/exportin activity
Parent terms: is a molecular carrier activity
Child terms with annotated genes: nuclear export signal receptor activity (2); nuclear import signal receptor activity (1)
Aspect: molecular function
Evidence codes: IEA electronic annotation

Genes annotated directly (2):
- CAGL0L05852g: enables, IEA
- CAGL0J11440g: enables, IEA

Further genes annotated to more specific terms (3):
- CAGL0B02189g
- CAGL0F01111g
- CAGL0I01782g
